SRGAP3 (Homo sapiens): relations recorded in curated interaction databases

SRGAP3 interacts with ACAD8 (IntAct/BioGRID) [PMID 26186194, 28514442, 33961781]; ARHGAP24 (IntAct/BioGRID) [PMID 32203420]; BMI1 (IntAct) [PMID 34316702]; CCDC22 (BioGRID) [PMID 26186194]; CCDC85C (IntAct/BioGRID) [PMID 26186194, 28514442, 33961781]; CLOCK (IntAct/BioGRID) [PMID 26186194, 28514442, 33961781]; DDRGK1 (BioGRID) [PMID 32807901]; DISC1 (IntAct/BioGRID) [PMID 17043677, 31413325]; DTNBP1 (BioGRID) [PMID 17043677]; ENKD1 (BioGRID) [PMID 32296183]; FASLG (IntAct/BioGRID) [PMID 19807924]; FMR1 (IntAct) [PMID 31413325]; GRB2 (IntAct) [PMID 25819436]; H1-2 (IntAct/BioGRID) [PMID 30021884]; HTT (IntAct) [PMID 17500595]; KDM1A (IntAct/BioGRID) [PMID 23455924]; KIF2C (IntAct/BioGRID) [PMID 26496610]; LEMD3 (BioGRID) [PMID 33961781]; NKTR (IntAct/BioGRID) [PMID 32203420]; NME2P1 (BioGRID) [PMID 33961781]; PGGT1B (IntAct/BioGRID) [PMID 26186194, 28514442, 33961781]; PPP1R13B (IntAct/BioGRID) [PMID 26186194, 28514442, 33961781]; PRMT6 (IntAct/BioGRID) [PMID 23455924]; RAC1 (BioGRID) [PMID 32203420]; RAD18 (IntAct/BioGRID) [PMID 26496610].
SRGAP3 interacts with RAPH1 (IntAct/BioGRID) [PMID 32203420]; RNF123 (BioGRID) [PMID 29676528]; ROBO1 (IntAct/BioGRID) [PMID 32203420]; S100A10 (IntAct/BioGRID) [PMID 30021884]; SH3GL1 (IntAct) [PMID 25819436]; SH3GL2 (IntAct) [PMID 25819436]; SMARCA4 (IntAct) [PMID 12368262]; SMARCC2 (HPRD) [PMID 12368262]; SMCHD1 (BioGRID) [PMID 33961781]; SNCA (BioGRID) [PMID 36634849]; SPAG5 (IntAct/BioGRID) [PMID 26186194, 28514442, 33961781]; SRGAP2 (IntAct/BioGRID) [PMID 26186194, 28514442, 33961781]; SUV39H1 (IntAct/BioGRID) [PMID 23455924]; SYNJ1 (IntAct) [PMID 25819436]; TGM2 (IntAct/BioGRID) [PMID 26496610]; TGS1 (BioGRID) [PMID 33961781]; TNIK (IntAct/BioGRID) [PMID 17043677, 31413325]; TP53BP2 (IntAct/BioGRID) [PMID 26186194, 28514442, 33961781]; TRIM67 (BioGRID) [PMID 36215168]; VAMP2 (BioGRID) [PMID 33961781]; VAMP3 (BioGRID) [PMID 33961781]; VIRMA (BioGRID) [PMID 29507755]; WASF1 (BIND/HPRD) [PMID 12447388]; YWHAZ (BioGRID) [PMID 35271311]; ZMPSTE24 (BioGRID) [PMID 33961781].